microRNA set: SLC9A2
Species: Homo sapiens
Database: miEAA, NPInter mature

microRNAs (16):
- hsa-miR-16-1-3p
- hsa-miR-335-3p
- hsa-miR-217-5p
- hsa-miR-215-5p
- hsa-miR-134-5p
- hsa-miR-192-3p
- hsa-miR-3139
- hsa-miR-135b-5p
- hsa-miR-342-3p
- hsa-miR-125a-3p
- hsa-miR-362-5p
- hsa-miR-377-3p
- hsa-miR-125b-5p
- hsa-miR-219a-5p
- hsa-miR-4319
- hsa-miR-3118
